# GOCC_HETEROTRIMERIC_G_PROTEIN_COMPLEX

Organism: Homo sapiens
Source: MSigDB 2026.2.Hs, GO cellular component

heterotrimeric G-protein complex

Members (36):
- GNA11 (G protein subunit alpha 11)
- GNA12 (G protein subunit alpha 12)
- GNA13 (G protein subunit alpha 13)
- GNA14 (G protein subunit alpha 14)
- GNA15 (G protein subunit alpha 15)
- GNAI1 (G protein subunit alpha i1)
- GNAI2 (G protein subunit alpha i2)
- GNAI3 (G protein subunit alpha i3)
- GNAL (G protein subunit alpha L)
- GNAO1 (G protein subunit alpha o1)
- GNAQ (G protein subunit alpha q)
- GNAS (GNAS complex locus)
- GNAT1 (G protein subunit alpha transducin 1)
- GNAT2 (G protein subunit alpha transducin 2)
- GNAT3 (G protein subunit alpha transducin 3)
- GNAZ (G protein subunit alpha z)
- GNB1 (G protein subunit beta 1)
- GNB2 (G protein subunit beta 2)
- GNB3 (G protein subunit beta 3)
- GNB4 (G protein subunit beta 4)
- GNB5 (G protein subunit beta 5)
- GNG10 (G protein subunit gamma 10)
- GNG11 (G protein subunit gamma 11)
- GNG12 (G protein subunit gamma 12)
- GNG13 (G protein subunit gamma 13)
- GNG14 (G protein subunit gamma 14)
- GNG2 (G protein subunit gamma 2)
- GNG3 (G protein subunit gamma 3)
- GNG4 (G protein subunit gamma 4)
- GNG5 (G protein subunit gamma 5)
- GNG5B (G protein subunit gamma 5B)
- GNG7 (G protein subunit gamma 7)
- GNG8 (G protein subunit gamma 8)
- GNGT1 (G protein subunit gamma transducin 1)
- GNGT2 (G protein subunit gamma transducin 2)
- GPR88 (G protein-coupled receptor 88)

Exact source: GO:0005834
